Organism: Mus musculus
Source: MSigDB 2026.2.Mm, Mammalian Phenotype Ontology

Members (30):
Sav1, Krt2, Ptgs1, Ripk4, Zfp750, Plcd1, Pou2f3, St14, Rassf9, Abhd5, Nipal4, Chuk, Gt(ROSA)26Sor, Cbs, Ptgs2, Cyp27b1, Sgpp1, Tuft1, Sfn, Loxl2, Ppara, Dsc1, Grhl3, Hr, Trp63,
Lrig1, Irf6, Itgb5, Kdf1, Ift27

Set: MP_ABNORMAL_KERATINOCYTE_DIFFERENTIATION
developmental anomaly of the cells of the epidermis that produce keratin in the process of differentiating into the dead and fully keratinized cells of the stratum corneum
Exact source: MP:0002656
